FNDR-20123
Homo sapiens, Probes & Drugs

Targets (5):
- HDAC1 (histone deacetylase 1): biochemical pActivity 7.6
- HDAC2 (histone deacetylase 2): biochemical pActivity 7.54
- HDAC3 (histone deacetylase 3): biochemical pActivity 8.7
- HDAC6 (histone deacetylase 6): biochemical pActivity 7.26
- PF3D7_0925700: biochemical pActivity 7.39
